adult heart development
Xenopus laevis, Gene Ontology annotations

The process whose specific outcome is the progression of the adult heart over time, from its formation to the mature structure.

Identifier: GO:0007512
Parent terms: is a heart development
Aspect: biological process
Evidence codes: IEA electronic annotation

Genes annotated directly (2):
- tcap.L (titin-cap L homeolog): acts upstream of or within, IEA
- tcap.S (titin-cap S homeolog): acts upstream of or within, IEA
